Transcription factor: TP73 (tumor protein p73)
Species: Homo sapiens
Database: ChEA3 tissue library, liver
Content: genes co-expressed with the factor in samples of this tissue

Co-expressed genes (300):
E2F1, POLD1, TCF19, NUP210, MYO19, MCM5, FOXO6, DNMT1, MCM3, RECQL4, LRRC26, ASF1B, MCM6, NDOR1, CDKN2A, CHAF1B, PHF19, SMIM45, HR, KIF18B, CDC25B, CAD, AKR1B1, CHAF1A, ALPG,
MCM4, HCFC1, NPY4R, XRCC3, TMEM201, CEP131, TONSL, TIMELESS, NUP188, PAQR4, NPY4R2, RNASEH2A, TKT, TLE2, GTSE1, PRKDC, L1CAM, RP11-350O14.18, AVPR2, TROAP, RABL6, INCENP, CDC45, CCNE2, CCHCR1,
LIG1, PRRC2A, MCM2, IRAK1, PLK1, SBF1, FEN1, AP1B1, UHRF1, CDKN2C, CBX2, LMO1, FOXM1, LMNB2, LAMA5, QSOX2, GRIN1, PODXL2, WDR62, PFAS, KIF4A, DHX30, NCAPH2, KIFC1, CDT1,
TMEM250, ULK1, CSPG5, GABRQ, PLCD3, PSMC3IP, BARHL1, CH507-42P11.8, TK1, FIBCD1, DYNC2I2, PTPRU, PKN3, WDR4, ADCY3, EHMT2, RAVER1, ZWINT, CENPM, WDR76, CDH24, CDC20, FANCA, SETD1A, STXBP1,
TUBG1, RAD54L, RAD21, WNT6, NCOR2, FAM111B, PRPF8, PITX1, VARS1, FNDC10, SACK1D, RIBC2, INTS1, FBF1, ADGRL1, CDC6, PIF1, TRABD, HNRNPAB, PLCB3, CTD-2318O12.1, MCM7, NCAPD2, ABCF1, LAS1L,
CLSPN, BASP1, TRIM28, IQGAP3, PCNA, EFTUD2, RP11-736N17.11, ABCA2, CENPB, ATP13A1, LMNB1, NACC1, PPM1G, MGAT5B, RPL8, MYBL2, APEX2, CLN6, ARHGAP39, POLA2, RHOV, HNRNPUL1, ABCB9, TCOF1, GTPBP3,
RP11-546B8.6, RPTOR, NONO, TEDC2, RP11-342M3.2, KIF2C, UGT1A7, DHX37, MYPN, CLCA2, CDCA8, DDX54, USP5, NELFB, TTLL12, NCKIPSD, ATAD3A, TRAF2, NUP62, TTC7A, RRM2, PAX4, NCAPG2, RP11-989E6.11, TYMS,
POLR2A, SF3A1, GMEB2, KPNA2, PITPNM1, SLC7A5, TOP2A, ANAPC2, TRAIP, PTBP1, DCAF13P2, HOXC5, CDCA3, FLYWCH2, PCNT, MNX1, AK4P3, RACGAP1, FAM78A, IPO9, GRIN2D, AE000658.25, PASK, RRP1B, GAS2L1,
GINS1, RFC5, FOXRED2, ARPIN, TMEM106C, TRIM65, HASPIN, PLEC, MAPK8IP2, GCN1, TAF6, COLGALT1, PKMYT1, LHX5, MELK, CDCA4, SNRNP200, CEP85, ESPL1, CDK5R2, GEMIN4, BIRC5, DBF4B, FBXL16, HROB,
DDX11, CIT, POLD2, GINS3, NRM, SMC1A, PCNX3, FANCG, RFC4, PTGES2, ANKRD13B, MYBBP1A, DPY19L2P5, LAGE3, RP11-958N24.1, LONP1, AL034550.1, ATRIP, POC1A, NT5C1A, KRT81, DDX23, CDC25C, ELOVL3, HDAC1,
AARS2, CDCA5, NKAIN1P1, ASB16, SAP130, SHOX2, RP11-424C20.2, KATNB1, H2AZ2, CYCSP6, BAG1, MED12, NCAPH, NPHP4, HOXC9, PDGFRB, PDXK, SETD1B, TOP3A, PGAM5, SCRIB, FARSA, RIMS4, SAPCD2, ALDH16A1,
HOXC6, MSH2, ALPP, KHSRP, STRN4, UCK2, RBM42, ZMYND19, MAML1, NEK2, YBX1, DVL2, C1QTNF6, PRRC2B, SNRPB, BSG, OTX1, TCF20, THRA, NECAB3, ZNF142, SNAPC4, DHX8, MPP2, SLC25A19
